Organism: Homo sapiens
Source: Harmonizome dataset InterPro Predicted Protein Domain Annotations
Set type: protein domain
Association: protein-protein domain associations by sequence similarity to domain signatures
Measurement: association by computational motif search

Genes (7):
- CHST10 (carbohydrate sulfotransferase 10)
- CHST11 (carbohydrate sulfotransferase 11)
- CHST12 (carbohydrate sulfotransferase 12)
- CHST13 (carbohydrate sulfotransferase 13)
- CHST14 (carbohydrate sulfotransferase 14)
- CHST8 (carbohydrate sulfotransferase 8)
- CHST9 (carbohydrate sulfotransferase 9)

Gene set: Carbohydrate sulfotransferase-related
Link: https://www.ebi.ac.uk/interpro/entry/IPR018011
